# regulation of fat cell proliferation

Organism: Homo sapiens
Source: Harmonizome dataset GO Biological Process Annotations
Set type: biological process
Association: gene-biological process associations from curated gene annotations
Measurement: association by literature curation

Any process that modulates the frequency, rate or extent of fat cell proliferation. (Gene Ontology, GO_0070344)

Genes (9):
TFDP1 FTO PID1 E2F3 PER2 E2F1 FGF10 FGF16 GATA2

Link: http://amigo.geneontology.org/amigo/term/GO:0070344
